GO term: regulation of transcription by RNA polymerase I
Species: Saccharomyces cerevisiae S288C
Database: Gene Ontology annotations
Description: Any process that modulates the frequency, rate or extent of transcription mediated by RNA polymerase I.
Identifier: GO:0006356
Synonyms: regulation of transcription from Pol I promoter; regulation of transcription from RNA polymerase I promoter
Parent terms: is a regulation of DNA-templated transcription
Regulates: regulates transcription by RNA polymerase I
Child terms with annotated genes: negative regulation of transcription by RNA polymerase I (10); positive regulation of transcription by RNA polymerase I (33); regulation of transcription of nucleolar large rRNA by RNA polymerase I (1)
Aspect: biological process
Evidence codes: IDA direct assay; IEA electronic annotation; IGI genetic interaction; IMP mutant phenotype

Genes annotated directly (6):
- CKA1 (casein kinase 2 catalytic subunit CKA1): involved in, IDA PMID:11551505; IEA
- CKA2 (casein kinase 2 catalytic subunit CKA2): involved in, IDA PMID:11551505; IEA
- CKB1 (casein kinase 2 regulatory subunit CKB1): involved in, IDA PMID:11551505; IEA
- CKB2 (casein kinase 2 regulatory subunit CKB2): involved in, IDA PMID:11551505; IEA
- HMO1 (Hmo1p): involved in, IGI with RPA49 PMID:12374750; IMP PMID:16612005
- NOP1 (rRNA methyltransferase NOP1): involved in, IDA PMID:24352239; IMP PMID:24352239

Further genes annotated to more specific terms (41):
- BUD27 (prefoldin-like protein)
- CDC14 (phosphoprotein phosphatase CDC14)
- CDC73 (Cdc73p)
- CTK1 (cyclin-dependent serine/threonine protein kinase CTK1)
- CTK2 (Ctk2p)
- CTK3 (Ctk3p)
- CTR9 (Ctr9p)
- DHR2 (RNA helicase)
- HHF1 (histone H4)
- HHF2 (histone H4)
- HHT1 (histone H3)
- HHT2 (histone H3)
- HPR1 (Hpr1p)
- LEO1 (Paf1-complex subunit LEO1)
- NAN1 (Nan1p)
- PAF1 (Paf1p)
- PHO23 (Pho23p)
- PWP1 (rRNA-processing protein PWP1)
- RIO1 (protein kinase RIO1)
- RPD3 (histone deacetylase RPD3)
- RRN10 (Rrn10p)
- RRN5 (Rrn5p)
- RRN9 (Rrn9p)
- RTF1 (RNA polymerase-associated protein)
- RXT3 (Rxt3p)
- SAP30 (Sap30p)
- SCH9 (serine/threonine protein kinase SCH9)
- SIN3 (transcriptional regulator SIN3)
- SNF6 (Snf6p)
- SPT4 (transcription elongation factor SPT4)
- SPT5 (transcription elongation factor SPT5)
- TAP42 (Tap42p)
- THO2 (Tho2p)
- UAF30 (Uaf30p)
- UME1 (Ume1p)
- UTP10 (snoRNA-binding rRNA-processing protein UTP10)
- UTP15 (snoRNA-binding rRNA-processing protein UTP15)
- UTP4 (small subunit rRNA maturation protein UTP4)
- UTP5 (Utp5p)
- UTP8 (Utp8p)
- UTP9 (Utp9p)
